Organism: Pseudomonas aeruginosa PAO1
Source: Gene Ontology annotations
Aspect: cellular component
Evidence codes: IEA electronic annotation

Genes annotated directly (1):
- aprA (alkaline metalloproteinase): located in, IEA

Further genes annotated to more specific terms (1):
cupA2

GO term: extracellular matrix
A structure lying external to one or more cells, which provides structural support, biochemical or biomechanical cues for cells or tissues.
Identifier: GO:0031012
Synonyms: proteinaceous extracellular matrix
Parent terms: is a external encapsulating structure
Child terms with annotated genes: specialized extracellular matrix (1)
